Organism: Xenopus laevis
Source: Alliance of Genome Resources disease annotations
Evidence codes: IEA electronic annotation

Associated genes (14):
- mks1.L: implicated via orthology, IEA based on MKS1 (Hsa)
- tmem67.S (transmembrane protein 67 S homeolog): implicated via orthology, IEA based on TMEM67 (Hsa)
- bbs10.L: implicated via orthology, IEA based on BBS10 (Hsa)
- nphp1.L (nephronophthisis 1 (juvenile) L homeolog): implicated via orthology, IEA based on NPHP1 (Hsa)
- trim32.L (tripartite motif containing 32 L homeolog): implicated via orthology, IEA based on TRIM32 (Hsa)
- arl6.L (ARF like GTPase 6 L homeolog): implicated via orthology, IEA based on ARL6 (Hsa)
- ccdc28b.L (coiled-coil domain containing 28B L homeolog): implicated via orthology, IEA based on CCDC28B (Hsa)
- ttc8.L (tetratricopeptide repeat domain 8 L homeolog): implicated via orthology, IEA based on TTC8 (Hsa)
- bbs5.L: implicated via orthology, IEA based on BBS5 (Hsa)
- bbs1.L: implicated via orthology, IEA based on BBS1 (Hsa)
- bbs2.S: implicated via orthology, IEA based on BBS2 (Hsa)
- mkks.L (MKKS centrosomal shuttling protein L homeolog): implicated via orthology, IEA based on MKKS (Hsa)
- bbs7.L: implicated via orthology, IEA based on BBS7 (Hsa)
- bbs9.L: implicated via orthology, IEA based on BBS9 (Hsa)

Further genes annotated to more specific terms (12):
- lztfl1.L (leucine zipper transcription factor like 1 L homeolog)
- ift27.S (intraflagellar transport 27 S homeolog)
- ift74.S (intraflagellar transport 74 S homeolog)
- bbip1.L (BBSome interacting protein 1 L homeolog)
- wdpcp.L (WD repeat containing planar cell polarity effector L homeolog)
- bbs4.S
- ift74.L (intraflagellar transport 74 L homeolog)
- cfap418.L (cilia and flagella associated protein 418 L homeolog)
- ift172.L (intraflagellar transport 172 L homeolog)
- ift27.L (intraflagellar transport 27 L homeolog)
- bbs12.L
- cep290.L (centrosomal protein 290 L homeolog)

Disease: Bardet-Biedl syndrome
A syndrome that results from mutations in multiple BBS genes affecting cellular cilia structure or function (ciliopathy) resulting in variable presentation and characterized principally by obesity, retinitis pigmentosa, vision loss, polydactyly, mental retardation, hypogonadism, and renal failure in some cases.
Identifier: DOID:1935
Parent terms: is a autosomal recessive disease; is a ciliopathy; is a hypothalamic disease; is a syndrome
Child terms with annotated genes: Bardet-Biedl syndrome 20 (1); Bardet-Biedl syndrome 21 (1); Bardet-Biedl syndrome 22 (2); Bardet-Biedl syndrome 1 (3); Bardet-Biedl syndrome 2 (1); Bardet-Biedl syndrome 3 (1); Bardet-Biedl syndrome 4 (1); Bardet-Biedl syndrome 5 (1); Bardet-Biedl syndrome 6 (1); Bardet-Biedl syndrome 7 (1); Bardet-Biedl syndrome 8 (1); Bardet-Biedl syndrome 9 (1); Bardet-Biedl syndrome 10 (1); Bardet-Biedl syndrome 11 (1); Bardet-Biedl syndrome 12 (1); Bardet-Biedl syndrome 13 (1); Bardet-Biedl syndrome 14 (2); Bardet-Biedl syndrome 15 (1); Bardet-Biedl syndrome 17 (1); Bardet-Biedl syndrome 18 (1); Bardet-Biedl syndrome 19 (2)
